Organism: Schizosaccharomyces pombe
Source: Gene Ontology annotations
Aspect: molecular function
Evidence codes: IBA biological aspect of ancestor; IEA electronic annotation

Genes annotated directly (1):
- ach1: enables, IEA; IBA

GO term: acetyl-CoA hydrolase activity
Catalysis of the reaction: acetyl-CoA + H2O = acetate + CoA + H+.
Identifier: GO:0003986
Parent terms: is a acyl-CoA hydrolase activity
